catalytic complex
Arabidopsis thaliana, Gene Ontology annotations

A protein complex which is capable of catalytic activity.

Identifier: GO:1902494
Synonyms: enzyme complex
Parent terms: is a protein-containing complex
Child terms with annotated genes: phosphopyruvate hydratase complex (3); histone deacetylase complex (66); telomerase holoenzyme complex (3); fatty acid synthase complex (1); proteasome core complex (24); anthranilate synthase complex (2); carbamoyl-phosphate synthase complex (2); acetyl-CoA carboxylase complex (4); phenylalanine-tRNA ligase complex (2); DNA topoisomerase type II (double strand cut, ATP-hydrolyzing) complex (9); beta-galactosidase complex (1); nitrite reductase complex [NAD(P)H] (2); endopeptidase Clp complex (11); magnesium chelatase complex (4); thioglucosidase complex (1); NAD(P)H dehydrogenase complex (plastoquinone) (12); aminoacyl-tRNA synthetase multienzyme complex (5); dynein complex (6); ADPG pyrophosphorylase complex (1); glutamyl-tRNA(Gln) amidotransferase complex (3); box H/ACA snoRNP complex (5); SUMO activating enzyme complex (3); ribonuclease H2 complex (3); DNA helicase complex (2); elongator holoenzyme complex (7); urease complex (1); isoamylase complex (3); tricarboxylic acid cycle heteromeric enzyme complex (11); proton-transporting ATP synthase complex (34); cytochrome complex (36); gamma-secretase complex (4); catalytic step 1 spliceosome (8); catalytic step 2 spliceosome (68); phosphopantothenoylcysteine decarboxylase complex (2); glucosidase complex (2); phosphatase complex (34); glutaminase complex (1); ATPase complex (128); methylcrotonoyl-CoA carboxylase complex (1); endonuclease complex (15); exoribonuclease complex (18); GTPase complex (8); peptidase complex (102); oxidoreductase complex (170); transferase complex (829); DNA repair complex (7)
Aspect: cellular component
Further genes annotated only to more specific terms: 1491
Evidence codes: IEA electronic annotation; NAS non-traceable author statement

Genes annotated directly (6):
- ATR1 (P450 reductase 1): part of, NAS PMID:31511315
- CYP71A12 (cytochrome P450 family 71 polypeptide): part of, NAS PMID:31511315
- CYP71A13 (cytochrome P450 family 71 polypeptide): part of, NAS PMID:31511315
- CYP79B2 (cytochrome P450, family 79, subfamily B, polypeptide 2): part of, NAS PMID:31511315
- GSTU4 (glutathione S-transferase tau 4): part of, NAS PMID:31511315
- PAD3 (Cytochrome P450 superfamily protein): part of, NAS PMID:31511315

Genes annotated directly: part of, IEA (6):
AT5G20000, MTACP-1, RPT2a, RPT2b, RPT6A, RRP41
